# zinc ion import into Golgi lumen

Organism: Caenorhabditis elegans
Source: Gene Ontology annotations
Aspect: biological process
Evidence codes: IBA biological aspect of ancestor

The directed import of zinc(2+) from the cytosol across the Golgi membrane into the Golgi lumen.

Genes annotated directly (1):
- slc-30A5 (Proton-coupled zinc antiporter SLC30A5): involved in, IBA

Identifier: GO:1904257
Synonyms: cytosol to Golgi apparatus zinc transport; zinc II ion import across Golgi membrane; zinc ion import across Golgi membrane; zinc ion import into Golgi apparatus; zinc(2+) import across Golgi membrane
Parent terms: is a zinc ion import into organelle; is a cytosol to Golgi apparatus transport
